glutamine synthetase activity
Gallus gallus, Gene Ontology annotations

Catalysis of the reaction: ATP + L-glutamate + NH4+ = ADP + H+ + L-glutamine + phosphate.

Identifier: GO:0004356
Synonyms: glutamate-ammonia ligase activity
Parent terms: is a ammonia ligase activity
Aspect: molecular function
Evidence codes: EXP inferred from experiment; IBA biological aspect of ancestor; IEA electronic annotation

Genes annotated directly (2):
- GLUL (glutamate-ammonia ligase): enables, EXP PMID:19895308; IEA; IBA
- GSL (glutamine synthetase-like): enables, IEA

Shown not to apply (1):
- LGSN (lengsin, lens protein with glutamine synthetase domain): enables, IBA
